# protein N-acetylglucosaminyltransferase complex

Organism: Mus musculus
Source: Gene Ontology annotations
Aspect: cellular component
Evidence codes: IEA electronic annotation; ISO sequence orthology

A protein complex capable of protein N-acetylglucosaminyltransferase activity, the addition of nucleotide-activated sugars onto the polypeptide according to reaction: UDP-N-acetyl-D-glucosamine + protein = UDP + 4-N-(N-acetyl-D-glucosaminyl)-protein. The complex has different compositions in different species: In mammals it is often a homotrimer, in bacteria a heterotetramer of 2 different subunits.

Genes annotated directly (1):
- Ogt (O-linked N-acetylglucosamine (GlcNAc) transferase (UDP-N-acetylglucosamine:polypeptide-N-acetylglucosaminyl transferase)): part of, ISO; IEA

Identifier: GO:0017122
Synonyms: O-GlcNAc transferase complex; UDP-N-acetylglucosamine-peptide N-acetylglucosaminyltransferase
Parent terms: is a intracellular protein-containing complex; is a transferase complex
